Pathway: Regulation of FOXO transcriptional activity by acetylation
Species: Rattus norvegicus
Database: Reactome, Enrichment Map gene sets
Identifier: 10187041
Note: members projected from human orthologs

Genes (7):
Crebbp, Foxo3, Sirt3, Sirt1, Kat2b, Foxo1, Ep300
